Gene list: Razoxane CTD 00006692
Species: Homo sapiens
Database: Enrichr library DSigDB
Set type: genes related to a drug: targets, kinase assay hits, perturbation signatures and literature links
Resource: http://tanlab.ucdenver.edu/DSigDB/DSigDBv1.0/

Genes (11):
ABCB1 CASP3 CASP7 EHMT2 FTL FTMT HIF1A JUN MAPK8 TOP2A TOP2B
